Organism: Homo sapiens
Source: Enrichr library Orphanet Augmented 2021
Set type: genes associated with a disease
Resource: http://www.orphadata.org/

Genes (101):
ADGRE3 AIF1 ALOX5 AOAH AQP9 ARG1 ASGR2 BIN2 C1orf162 CCR2 CCR5 CD14 CD163 CD2 CD247 CD300A CD3D CD3E CD4 CD40LG CD48 CD5 CD53 CD86 CD8B
CEACAM1 CEACAM3 CIDEB CLEC7A CR1 CSF3R CTSS CX3CR1 CYP4F3 CYTH4 CYTIP DPEP2 F5 FCER1G FCGR3A FCGR3B FCN1 FGL2 FGR FPR1 FPR2 FYB1 GBP2 GBP5 GIMAP4
GIMAP5 GIMAP6 GIMAP7 GIMAP8 GLT1D1 GZMB GZMH GZMK HAL HK3 HP IL10RA IL18RAP IL1R2 IL6R ITGAL ITGAM ITGAX ITGB2 JAML LCP2 LILRA1 LILRB2 LYZ MNDA
MPEG1 MS4A6A N4BP2L1 ORM1 ORM2 P2RY13 PIK3AP1 PRF1 PTPRC RNASE6 SASH3 SELL SELP SERPINA1 SIGLEC7 SIGLEC9 SLA SORL1 TAGAP TLR8 TNFSF10 TNFSF14 TNFSF8 TYROBP VNN1
VNN2

Gene set: East Texas bleeding disorder ORPHA:391320
